Organism: Mus musculus
Source: Mouse Genome Informatics, Mammalian Phenotype annotations of single-gene genotypes

Genes whose perturbation gives this phenotype (25):
- Rnf19a (ring finger protein 19A): Rnf19a<Gt(OST244733)Lex>/Rnf19a<Gt(OST244733)Lex> PMID:26553645
- Slc18a1 (solute carrier family 18 (vesicular monoamine), member 1): Slc18a1<tm1Dgen>/Slc18a1<tm1Dgen> PMID:23201251
- Pura (purine rich element binding protein A): Pura<tm1Herm>/Pura<tm1Herm> PMID:22010047; Pura<tm1Herm>/Pura<+> PMID:22010047
- Copb2 (COPI coat complex subunit beta 2): Copb2<em1Rstot>/Copb2<em2Rstot> PMID:29036432
- Magoh (mago homolog, exon junction complex core component): Magoh<Mos2>/Magoh<+> PMID:20364144
- Tcra (T cell receptor alpha chain): Tcra<tm1Mjo>/Tcra<tm1Mjo> PMID:21179499
- Cntf (ciliary neurotrophic factor): Cntf<tm1Vlcg>/Cntf<tm1Vlcg> PMID:18305256
- Cdk5rap2 (CDK5 regulatory subunit associated protein 2): Cdk5rap2<an>/Cdk5rap2<an> PMID:20460369
- Tamalin (trafficking regulator and scaffold protein tamalin): Tamalin<tm1.1Tes>/Tamalin<tm1.1Tes> PMID:22396401
- Prlr (prolactin receptor): Prlr<tm1Cnp>/Prlr<+> PMID:12511652
- Ncam2 (neural cell adhesion molecule 2): Ncam2<tm1.1Bdrt>/Ncam2<tm1.1Bdrt> PMID:25875008
- Hspa5 (heat shock protein family A (Hsp70) member 5): Hspa5<baffled>/Hspa5<baffled> PMID:22821687
- Rora (RAR-related orphan receptor alpha): Rora<tmgc26>/Rora<tmgc26> PMID:20722722
- Daglb (diacylglycerol lipase, beta): Daglb<Gt(OST195261)Lex>/Daglb<+> PMID:20147530; Daglb<Gt(OST195261)Lex>/Daglb<Gt(OST195261)Lex> PMID:20147530
- Trim71 (tripartite motif-containing 71): Trim71<em1Ktka>/Trim71<+> PMID:35379995
- Prnp (prion protein): Prnp<tm2Lnq>/Prnp<tm2Lnq> PMID:23959875; Prnp<tm3Lnq>/Prnp<tm3Lnq> PMID:23959875
- Ptma (prothymosin alpha): Ptma<tm1.1Got>/Ptma<+> PMID:28122138
- Slc6a8 (solute carrier family 6 (neurotransmitter transporter, creatine), member 8): Slc6a8<tm1.2Lbar>/Y PMID:27466184
- Dagla (diacylglycerol lipase, alpha): Dagla<tm1Pado>/Dagla<+> PMID:20147530; Dagla<tm1Pado>/Dagla<tm1Pado> PMID:20147530
- Rag1 (recombination activating 1): Rag1<tm1Mom>/Rag1<tm1Mom> PMID:21179499
- H2-Ab1 (histocompatibility 2, class II antigen A, beta 1): H2-Ab1<b-tm1Doi>/H2-Ab1<b-tm1Doi> PMID:21179499
- Kdm2a (lysine (K)-specific demethylase 2A): Kdm2a<tm1d(KOMP)Mtok>/Kdm2a<tm1d(KOMP)Mtok> PMID:25463925
- Tnfrsf1a (tumor necrosis factor receptor superfamily, member 1a): Tnfrsf1a<tm1Imx>/Tnfrsf1a<tm1Imx> PMID:16988041
- Foxc1 (forkhead box C1): Foxc1<tm1Blh>/Foxc1<tm1Blh> PMID:19879845; Foxc1<hith>/Foxc1<hith> PMID:19879845; Foxc1<hith>/Foxc1<tm1Blh> PMID:19879845
- Cend1 (cell cycle exit and neuronal differentiation 1): Cend1<tm1.1Rmat>/Cend1<tm1.1Rmat> PMID:20153830

Further genes annotated to more specific terms (69):
Cyren, Dmrta2, Sf3b4, Cnr1, Gfra3, Mir34a, Kif20b, Dgcr8, Skor2, Hprt1, Lmnb2, Gnb1, Gpr37l1, Pax6, Hecw2, Chmp1a, Zbtb18, Bbs1, Lhx5, Nr2e1, Fmr1, Ranbp1, Upf3b, Katnb1, Psen1,
Trp53bp2, Chd7, Eml1, Nap1l1, Neil3, Katna1, Neurog2, Prkab1, Trpv1, Foxg1, Ascl1, Gdpd5, Wdfy3, Mcph1, Cux2, Bloc1s2, Sp9, Btg1, Lmnb1, Zfp423, Sox11, Phox2b, Crmp1, Hltf, Tubb2b,
Gdpd2, Plxnb2, Rbl1, Tuba1a, Cdon, Ncor2, Nos3, Id2, Ferd3l, Tert, Tdo2, Kdm2b, Rbfox3, Cdkn1a, Llgl1, Kif26a, Gap43, Smarca1, Myt1l

Phenotype: abnormal neuron proliferation
any anomaly in the ability of a neuron to undergo rapid expansion by cell division
Identifier: MP:0009967
Parent terms: is a abnormal cell proliferation; is a abnormal neuron physiology
Child terms with annotated genes: abnormal neuronal precursor proliferation (70); abnormal cerebellar granule cell precursor proliferation (4)
